Term: adipocyte
Species: Rattus norvegicus
Database: TISSUES (Jensen lab), knowledge channel; confidence from 1 to 5
Description: One of the fat-laden cells making up adipose tissue.
Identifier: BTO:0000443
Parent terms: part of brown adipose tissue; part of fat pad; part of white adipose tissue
Aspect: BrendaTissueOBO

Genes annotated directly: confidence 4, UniProtKB-RC (5):
Cd36, Aoc3, Srebf1, Pparg, Adap2
